Gene list: Viral mRNA Translation
Species: Homo sapiens
Database: Harmonizome dataset Reactome Pathways 2024
Link: https://reactome.org/PathwayBrowser/#/R-HSA-192823
Set type: pathway
Association: protein-pathway associations from curated pathways
Measurement: association by literature curation

Genes (95):
BLOC1S6, DNAJC3, FAU, GNL3, GRSF1, PBRM1, RPL10, RPL10A, RPL10L, RPL11, RPL12, RPL13, RPL13A, RPL14, RPL15, RPL17, RPL18, RPL18A, RPL19, RPL21, RPL22, RPL22L1, RPL23, RPL23A, RPL24,
RPL26, RPL26L1, RPL27, RPL27A, RPL28, RPL29, RPL3, RPL30, RPL31, RPL32, RPL34, RPL35, RPL35A, RPL36, RPL36A, RPL36AL, RPL37, RPL37A, RPL38, RPL39, RPL39L, RPL3L, RPL4, RPL41, RPL5,
RPL6, RPL7, RPL7A, RPL8, RPL9, RPLP0, RPLP1, RPLP2, RPS10, RPS11, RPS12, RPS13, RPS14, RPS15, RPS15A, RPS16, RPS17, RPS18, RPS19, RPS2, RPS20, RPS21, RPS23, RPS24, RPS25,
RPS26, RPS27, RPS27A, RPS27L, RPS28, RPS29, RPS3, RPS3A, RPS4X, RPS4Y1, RPS4Y2, RPS5, RPS6, RPS7, RPS8, RPS9, RPSA, UBA52, XK, ZNF384
